sperm flagellum
Homo sapiens, Harmonizome dataset GO Cellular Component Annotations 2025

A microtubule-based flagellum (or cilium) that is part of a sperm, a mature male germ cell that develops from a spermatid. (Gene Ontology, GO_0036126)

Link: http://amigo.geneontology.org/amigo/term/GO:0036126
Set type: cellular component
Association: gene-cellular component associations from curated gene annotations
Measurement: association by literature curation

Genes (127):
ABHD2, AKAP4, ATP1A4, ATP1B1, ATP1B3, ATP2B4, BBOF1, C11orf42, CABCOCO1, CATSPER1, CCDC146, CCDC181, CCR6, CFAP107, CFAP126, CFAP141, CFAP144, CFAP161, CFAP20, CFAP210, CFAP251, CFAP276, CFAP45, CFAP52, CFAP53,
CFAP58, CFAP61, CFAP65, CFAP68, CFAP70, CFAP74, CFAP77, CFAP90, CFAP95, CIMAP1A, CIMIP2A, CIMIP2C, CIMIP4, CLXN, CST11, CT55, CUL3, DCDC2C, DNAH1, DNAH17, DNAH2, DNAH8, DNAI2, DNAJB13, DNALI1,
DNHD1, DRC3, DRC4, DRC5, DRC9, DUSP21, DYNLT4, EFCAB6, EFHB, EFHC1, EFHC2, ENKUR, FHAD1, FLACC1, HVCN1, HYDIN, IFT27, IFT88, IQUB, IRGC, KCNU1, KIF9, LRRC23, LYZL4, LYZL6,
MNS1, MORN5, MROH2B, NEK5, NME7, ODF1, ODF2, PIERCE1, PIERCE2, QRICH2, RIBC1, RIBC2, RPGR, RSPH1, RSPH10B, RSPH10B2, RSPH6A, RSPH9, SAXO1, SAXO2, SAXO4, SPACA3, SPACA5, SPACA9, SPAG8,
SPATA19, SPATA3, SPEF2, SSX1, TACR1, TACR2, TCP11, TCP11X1, TCP11X2, TEKT1, TEKT2, TEKT3, TEKT4, TEKT5, TEKTIP1, TEKTL1, TEX55, TMEM232, TPPP2, TSSK3, TSSK6, TTC29, TTLL3, TTLL8, USP26,
WBP2NL, ZMYND12
